# abnormal adenohypophysis development

Organism: Mus musculus (genes given as human orthologs)
Source: Harmonizome dataset MPO Gene-Phenotype Associations
Set type: phenotype
Association: gene-phenotype associations from phenotyping studies of knockout mice
Measurement: association by various assays depending on phenotype

aberrant formation or incomplete differentiation of the anterior lobe of the pituitary gland which arises as a pouch-like outgrowth of ectoderm known as the hypophyseal (Rathke's) pouch from the dorsal midline roof of the stomodeum (primitive oral cavity); the hypophyseal pouch grows toward the brain and the neurohypophyseal bud; as the hypophyseal pouch and the infundibulum make contact, the hypophyseal pouch loses its connection with the pharynx, creating a hollow ball of cells that lies inferior to the floor of the diencephalon posterior to the optic chiasm; these cells undergo division, the central chamber gradually disappears, and this endocrine mass becomes the anterior pituitary gland; the fully developed adenohypophysis consists of a glandular pars distalis, a thin proximal extension called the pars tuberalis, and a narrow pars intermedia (Mammalian Phenotype Ontology, MP_0013337)

Genes (22):
FUZ, SOX3, FGF10, LHX3, PITX2, FGFR2, HHEX, TCOF1, ISL1, NOG, PGAP1, NKX2-1, CHD7, BMP4, FOXC1, PROP1, TLE5, RPGRIP1L, LHX4, SOX2, B4GALT1, HESX1

Link: http://www.informatics.jax.org/searches/Phat.cgi?id=MP:0013337
